Organism: Danio rerio
Source: Alliance of Genome Resources disease annotations
Evidence codes: IEA electronic annotation; TAS traceable author statement

Associated genes (2):
- adamts1 (ADAM metallopeptidase with thrombospondin type 1 motif, 1): implicated via orthology, IEA based on Adamts1 (Mmu)
- bnc2 (basonuclin zinc finger protein 2): implicated, TAS PMID:31051115

Further genes annotated to more specific terms (79):
ngfa, col1a1a, mtor, gjb8, ccn2a, gja4, hsd11b2, htr2aa, htr2ab, adcy6b, adra1ab, keap1b, cyp19a1a, ccl38.6, mmp20a, si:ch73-208g10.1, tgfb1a, b2m, gja5a, gja1b, avpr2aa, havcr1, hif1ab, ngfb, mapk1,
pak2b, relb, zmp:0000001138, pdgfba, gfer, casp3b, il1fma, hspa5, becn1, mmp9, gja5b, col1a1b, skila, col1a2, romo1, caspbl, tnfrsf1b, casp3a, hif1aa, sod2, tbx18, parp1, optn, ifng1, avpr2ab,
caspa, irf5, akt1, arg2, cat, admb, sele, drd1b, edn1, pdgfbb, agt, irf1b, cyp19a1b, il1b, icam3, mapk3, lum, cfl1, elna, nos1, tnfrsf1a, serpine1, casp7, bmp4, pak2a,
tnfa, adcy6a, ptger2a, caspb

Disease: urinary tract obstruction
Identifier: DOID:5200
Synonyms: obstructive uropathy; urinary obstruction
Parent terms: is a urinary system disease
Child terms with annotated genes: ureteropelvic junction obstruction (3); hydronephrosis (6); urethral obstruction (22); bladder neck obstruction (15); ureteral obstruction (61)
